Organism: Homo sapiens
Source: DisGeNET, all sources
Class: Disease or Syndrome

Score 0.3 or more (3):
LGI1, RELN, MICAL1

Score below 0.1, mostly text-mined (4):
- LLGL1 (LLGL scribble cell polarity complex component 1)
- ADAM22 (ADAM metallopeptidase domain 22)
- CRISPLD2 (cysteine rich secretory protein LCCL domain containing 2)
- ADGRV1 (adhesion G protein-coupled receptor V1)

Disease: Epilepsy, Familial Temporal Lobe 1
UMLS: C4551957
